# mitochondrial signal sequence receptor activity

Organism: Saccharomyces cerevisiae S288C
Source: Gene Ontology annotations
Aspect: molecular function
Evidence codes: IDA direct assay; IMP mutant phenotype

Binding to a mitochondrial targeting sequence, a short stretch of amino acids found in a protein that acts as a signal to localize the protein to the mitochondrion.

Genes annotated directly (4):
- TIM50 (protein translocase subunit TIM50): enables, IDA PMID:22065641
- TOM20 (TOM complex receptor protein TOM20): enables, IMP PMID:18063580; IDA PMID:22065641
- TOM22 (Tom22p): enables, IMP PMID:18063580; IDA PMID:22065641
- TOM70 (protein channel TOM70): enables, IDA PMID:29382700

Identifier: GO:0140436
Parent terms: is a signal sequence receptor activity
